# Trim33 (tripartite motif-containing 33) (part 2 of 3)

Organism: Mus musculus
Source: TFLink, small- and large-scale evidence

Targets, continued:
Nr3c2 Papss1 Rabl3 Trim23 Slc66a2 Ppid Npepl1 Wdr77 Tpd52l1 Lims1 Slc4a11 Ccar1 Carmil1 Herc1 Rps9 Kctd9 Bri3bp Cpsf7 Sgo2 Adprs Vps54 Ap3m1 Oxld1 Mfsd11 Arpc5l
Atp6v1d Zfp110 Serpinf1 Dhx8 Cenpa Fndc11 Ncapg 2610021A01Rik Dock5 Avl9 Dhrs11 Usp28 Armc7 Ckap2l Stx6 Afg2a Maml3 Iqch Smim26 Pick1 Hyi Ncdn Srp68 Nlk Nkap
Pop1 Brms1 Kiss1r Slc25a36 Orai1 Ptcd2 Cd2bp2 Tor1aip2 Zkscan5 Smc3 Tom1 Klhl35 Gimap4 Stard3 Clasrp Acbd3 Gpr160 Yars2 Ift70a2 Romo1 Dyrk1b Lig1 Cd80 Coq5 Larp1
Letm1 Acot2 Dcun1d4 Cxcr4 Prpf40b Ipo4 Ift46 Zfp696 Rpusd4 Fance Tcta Rapgef6 Marchf2 Serpinb10 Axl Rps6ka1 Rita1 Eef1e1 Tlcd1 Eme1 Rheb Desi1 Fam193b Slco4a1 Capn2
Mon1a Arhgap27 Mta3 Slc60a2c Serhl Fbp2 Thrap3 Rbm43 Akap3 Pcyox1 Mif Gm28778 Ttc24 Jakmip1 Igdcc3 Hspa1l Ccdc148 Map3k14 Senp8 Rnaseh2a Fkbp8 Eef1akmt2 Mapk9 Atf5 Pias3
Nup88 Bin3 Snx19 Zfr Cdk1 Thumpd1 Ribc2 Ephb3 Dvl2 Trak2 Ndufs4 Uqcc1 Il1r2 Zdhhc20 Eif2s1 Prr13 Nrg1 Niban2 A330017A19Rik Lag3 Ctla2a Zpr1 Daxx Krtap4-25 Mroh1
Fcho1 Nup54 Thumpd3 Sash1 Zfp383 Urgcp Stxbp1 Pdlim3 Enho Gabarapl1 Alkbh5 Rhbdf2 Rab39a Cep295 Qki Hddc2 Pafah2 Dll3 Itgb3bp Limk2 Dis3l2 Rxrb Rbm38 Klhdc10 Ttc1
Ncf2 Rhoj Ldaf1 Zfp692 Ftsj3 Igf2bp3 Lgmn Ccnd3 Tusc2 Cdc42se1 Sigmar1 Fbxl2 Rnf183 Brwd3 G430095P16Rik Adss2 Tsc1 Foxo6 4933406P04Rik Atg10 Cep41 Accs Zfp93 Mtfr1 Insig2
1700064H15Rik Gpr19 Leprot Slc60a1 Vbp1 Pld2 Npffr2 Top3a Idh1 Mmgt2 Ppil6 Kdm3b Nsf Tmem106c Tmed10 Uros Gm20403 Bicd2 Odf1 R3hcc1 Ost4 Sav1 C2 Myof Chaf1b
Kpna1 Txndc5 Akap7 Bop1 Noazfp Rps27a Slc25a5 Eif2s2 Pros1 Elof1 Nxn Mtmr1 Rnaseh2c Mitf Nisch Tmem63a Gcnt4 Bbs5 Caap1 Katnip Atp5mc1 Clk3 Tmem128 Rapgef2 Klhl42
Dnaja3 Rngtt Dpy30 Rpl34 Ap2a2 Nexn Tm4sf5 Immp2l Nfx1 Rlim Abhd17a Dnajb6 Exoc3 Bnip2 Ascc3 Pi4k2b Tnp1 Gm28044 Zbtb33 Vkorc1l1 Rps6ka4 Gpr107 Tmem18 Ube2v2 Ghdc
Nherf2 Hspa4 Cpne3 Vgll4 Med18 Zfp69 Defb30 Mavs Cryl1 Arf4 Dctn4 Ankrd22 Cul4a Gabarap Cntd1 Ercc2 Cfap54 Abcc5 Enah Gtf2h3 Flacc1 Zfp658 Mat2a Ubb Serpinb6b
Lysmd1 Galnt11 Ercc3 Traf4 Wdr26 Septin8 Cmc4 Tars1 Capn5 Lbp Cx3cr1 Gnpda2 Adipor1 Stambp Gpatch2l Acer3 Ggta1 Rab11b Cox7a2l Fgf11 Cd52 Kpna6 Cops8 Casd1 Rsl1d1
Dynll1 Gstz1 Cdk18 Rex1bd Sinhcaf Acads Ciao1 Tyw5 Smc6 Tent5a Fto Suclg1 Rras Anp32e H2bc22 Rnf149 Gsdme Myo6 Tmem106a Hmgn5 Hp1bp3 Trmt1 Srsf1 Tmem107 Crnkl1
Ptpn5 Jkamp Med25 Mllt6 Cmpk1 Sh2b2 Arx Glt8d1 D3Ertd751e Stx11 Aptx Fbxo22 Nopchap1 Gbp7 Snrnp27 Dnah3 Slc11a2 Ero1a Kctd15 Lonrf1 Sgms2 Polr2c Atrn Batf2 Cradd
Jrk Phc2 Tet2 Oplah Inafm1 Angel1 Acbd6 Elmod2 Phldb3 Dnaaf10 Atg12 Pop5 Cisd3 Snx30 Eeig2 Phf23 Pwwp3a Lpar2 Magi2 Gon7 Bbs7 Itgb1 Ubxn7 Eif5 Psenen
Gemin4 Irf3 Zc3h10 1700001O22Rik Kcnk10 Fam89a Lad1 Srm Ndst3 Kyat3 Pik3r4 Esr2 Tmbim6 Ranbp2 Gramd1b Ptdss2 Fam53b Gas7 Mia2 Pwp2 Katnb1 Mknk1 Ndufaf6 Commd1 Arfip1
Lrrk1 Bdp1 Slc19a1 Efcab14 Napg Morc3 Zmym6 Jph1 Zap70 Eif4g3 Guk1 Zbtb35 Trmt11 Rpl4 Ddx49 Dennd2c Zfp398 Vma12 Gfap A930002H24Rik Fam98b Rnf103 Shld2 Cdkn2d Pxmp2
Aggf1 Ccdc47 Arf3 Plxna2 Ankrd17 Zfp87 Hspa5 Trim17 Lmnb1 Ttc5 Slc10a7 Gnptab Cox10 Tmem131 Ccdc15 Mterf4 Mak16 Qtrt1 Nr0b2 Uggt2 Resf1 Mtg1 Stat5b Aph1a Ryr2
Aldh4a1 Kyat1 Prex1 Zbtb14 Zfp830 Batf3 Idnk Gm5113 Orai2 Hdac10 Aagab Msl3 Ptcd1 Acacb Zpld2 Ercc1 Kdm5c AB124611 Fbxl6 Utp15 Pgap4 Slc39a14 Traj25 Gss Cnnm4
Lig4 Tcf25 Ngly1 Btnl10 Ajm1 Gen1 1810062G17Rik Rhoh Trim37 Cnot6 Tmem268 Lin54 Eif2b5 Gle1 Phka2 Myh9 Mettl15 Pcyt1a Arhgap1 Phf20l1 Parp11 Adam10 Tssc4 Rab27a Ccdc83
Acox3 Agpat3 Ankrd46 Cap2 Cep120 Sec23ip Elp4 Mrpl33 Dtnb Dync1li2 Adam17 Rars1 Gm14548 1500011B03Rik Chchd4 Eef2kmt Tamm41 Man2a1 Ppp1r10 Alkbh4 Clic1 Kbtbd12 Rabgap1 Ddx6 Dexi
Brd8 Dhfr Tmed7 4933402J07Rik Ppan Psmc1 Ran Zpbp2 Cdkl3 Pbx3 Id3 Ube4a Dapk3 Ankrd13c Hey2 Zfp459 Cks2 Dand5 Dnajc18 Angel2 Arhgap44 Clptm1l Fam117a Zfp664 Pde5a
Phf11 Cd24a Odr4 Bcs1l Klk9 Zfp652 Fech Edrf1 Tnfsf13 Bag5 Dnajc30 Mgmt Zmynd10 Tnfaip6 Ivd Terf1 Tti1 Pf4 Ptrhd1 Ushbp1 Med13l Cstb Cdca7l St6galnac4 Cdk5r1
Slc17a9 Ece2 Gga1 C1rl Ifi203 Irgm2 Pde3b Nedd1 Gpatch11 Rnf128 Cc2d2a Commd5 Rc3h2 Dnlz Leng1 Anapc1 Rtca C2cd5 Clhc1 Sccpdh Dnajc12 Ctns Slfn3 Ncs1 Magt1
Pogk Tlx3 Foxred2 Decr2 Kcnab1 Rsph3b Odad1 Cggbp1 H2-D1 Mthfd1 Klhdc1 Zfp260 Emc10 Cyp1b1 Ifi27l2a C1ra Tmem163 Ppp1r7 Abcf2 Tubgcp3 Ccne1 Cfap57 Dcp1b Traj39 Tnfrsf4
Cep112 Lbh Txnip Dgkz Erlin2 Zdhhc24 Hdhd3 Gamt Tkt Usp19 Cetn4 Rnf167 9430015G10Rik Chac1 Hspbap1 Arnt Kat6b Ccser2 Plekhj1 Mbp Nprl3 Ppa2 Cln6 Slc6a12 Nrf1
Nfrkb Arb2a Lgi4 Lmf1 Xrcc6 Kdg4 Nop53 Haus2 Metap1 Bclaf3 Abhd5 Rnd1 Sh3yl1 Eif2b2 Lratd2 Fnbp4 Vps37b Atp5mc2 Pidd1 Kat5 Lix1l Ikbkb Matk Eya2 Eif2b3
Ncor2 Psd3 Trnau1ap Elf1 Ccnf Vps13b Ndufs6 Git2 Cnpy4 Dusp11 Eif4e3 Pla2g4b Skp1 Nab2 Plcd3 Adam9 Gas2 Commd6 S1pr1 Coq9 Tmem204 Crbn Prelid2 Nuak2 Kif3a
Shisal2b Hccs Dtymk Cdc37 Dnajb9 Zdhhc21 Ctdnep1 Gtf3c3 Ehmt1 Gm20517 Mier1 Brd7 Ccndbp1 Mmp10 Stx18 Clic5 Slc37a1 Adat1 Myl12b Sh3tc1 Rpl37a Mcat Pitrm1 Hspe1 Gtf2e2
Ciao2b Calcrl Lmna Myzap Phlpp1 Crls1 Spring1 Tmem259 Mcm7 Dhx38 Itprid2 Cmtm7 Ncf4 Mettl4 Srf Amfr Tyw3 Trmt13 Npdc1 Ino80d Nxt1 Prmt6 Lilrb4b Rab21 Itga2b
Pprc1 Smarcc2 Frem2 Dnajc19 Wac Trmt44 Bbs12 Lingo1 Rnasel Zfp385a Spo11 Hspa9 Cgrrf1 Atxn7l1 Ccdc43 Saxo5 Rab31 Kcnma1 Selenok Polr3a Cops4 Man1c1 Rpl7a Tmed5 Ccnc
Mast3 Ccdc14 Ebp Sack1f Orc2 Kansl3 Iqcf1 Fam217b Mrpl48 Lrrc17 Eno3 Tmem208 Qtman Slc39a9 Arl16 Dclre1c Ift25 Zfp367 Zdhhc3 Sdcbp Atp13a1 Ubxn6 Tpgs2 Txndc11 Pdrg1
Get4 Fbxw8 Zfp292 Exoc6 Cops7a Saal1 Palb2 Zfp395 Stambpl1 Ston1 Ino80 Fam20a Ctcf Stk38 Hypk Cmc2 Nat9 Fhod1 Bcan E030030I06Rik Slc44a1 Spef2 Exoc7 Nup35 Arl14ep
Cdh23 Carhsp1 Paip2 Phip Abtb1 Kiaa0100 Wdhd1 Ccdc169 Myo19 Orc5 Klhl26 Arhgap24 Sbds Cbx4 Unkl Skp2 Pdlim5 Lyst Polr1f Ldah Lca5l Gli3 Eif3h Pxdc1 Cldn10
Iffo1 Rpl10 Golph3 Smarcc1 Mvb12a Stk24 Farp1 Dync2h1 Tmco4 Pdcd7 Ube2z Klf3 Kcnq4 Ptk2b Lyrm2 Cox7a1 Dnaaf5 Slc16a11 Polr2d Fam168a Dyrk2 Rabac1 Them6 Slc49a3 Tmem35b
Gbf1 Cdon Il12rb2 Canx Pdia4 Mad2l2 Zbtb26 Agk Tent5c Aup1 Scg5 Ereg Aste1 Esyt1 Gm3086 Cdk8 Spire1 Camp Hgh1 Sdc1 Hint1 Cops9 Tmem198 Clta Fam20b
Elovl5 Slc29a1 Kif3c Baiap2 Fkbp3 Suco Ppp4r3a Hmga2 Ube2l6 Srp9 F2r Ppfia1 2010315B03Rik Galnt4 Utp4 Smim15 Cep162 Sgpp1 Arl6ip1 Lin52 Agap3 Mtx2 Nudt21 Btbd10 Gm20696
Snx32 Ccdc97 Gmppa Scml4 Tlnrd1 Prelid3a Aldoa Polh Upk3bl Ppt2 Zfp36l2 Stap2 Ipp Arhgap23 Pik3r6 Hspa1a Dnmt1 Gstt3 Tma7 Enc1 Zfp248 Slamf8 Abhd18 Cgn Lrrc59
Gm10643 Arpc4 Snx11 Fem1b Tbc1d4 Tubgcp2 Melk Kmt5a Fbxo45 Ube2d2a Nxpe3 Rbis Ttc13 Isoc1 Unc93b1 Ptprd Mrpl13 Ptk2 Ngrn Map3k2 Map3k10 Efl1 Dync2i1 Mrpl23 Riok2
Dap3 Mrpl53 Zfp418 Ncln Fbxw10 Kcnk7 Ssu72 Sp3 Sncaip Tex15 Tprkb Eno1 Map4k2 Babam1 Smagp Gtf2a1 Smpd2 Asb3 Tph2 Zfyve9 Wdr38 Gm10722 Phykpl Map4 Tasp1
Gdi1 Mphosph8 Hsd17b14 Polg Hnrnpdl Jak3 Fam8a1 Fmnl3 Smarcd2 Ing5 Hirip3 Syne2 Ssbp2 B4galt1 Tomm70a Ppp3r1 H2bc14 Plod3 Palld Mrpl35 Nfe2l1 Jarid2 Ppil3 Fam110a Cenpv
Ypel4 Exosc2 Tle4 Atp1b3 Hpcal1 Tmem267 St3gal6 Gtf3c1 Large1 Mfng Ift172 Ank Zhx1 Pagr1b Gtf2a2 Ermp1 Nr6a1 Chchd7 Snw1 Mccc1 Atp7b Fgfr2 Foxj2 Suv39h2 Itgal
Maip1 Hmces Actr8 Tpm3 Npc2 Fancg Prkar2b Sirt6 Cd82 Bard1 Plagl2 Dnaja1 Naa12 Nf2 Ppp1r12a Unc5b Ilkap Trpm8 Dnhd1 Trim16 Ifih1 Gfm2 Zfp456 Rhobtb1 Lman2
Nek7 Drc3 Oit3 Timmdc1 Sin3a Fos R3hdm2 Clpb Sh2d6 Iars1 Zfp868 Dnajc17 Mfsd1 Zfp963 Ubr4 Tnfrsf14 Atn1 Psma4 Lacc1 Slc23a4 Alyref2 Wdr48 Hemk1 Xrra1 Esrp2
Kcnn4 Rnf2 1810049J17Rik Eif3g Dbi Proser1 Antkmt Maco1 Marcks Stkld1 Cul7 Ints11 Nr4a1 Ndufb6 Psmd5 Cidea Slc25a35 Got2 Dlat Rtp4 Tap2 Hsh2d Fth1 Trav10d Cenatac
Pfdn6 Trio Ak2 Xndc1 Tfip11 Eml6 Bnip1 Arrb2 6030452D12Rik Mageh1 Ifi30 Gnai3 Wdr31 Slc36a2 Wdr75 Pnpo Hs1bp3 Adprh Elp1 Nphp1 Kctd21 Lsm5 Mia3 Cacul1 Cep72
Dad1 Kif2c Akirin2 Tbk1 Zfp408 Zdhhc4 Tbc1d9 Elf4 Asf1b Acss2 Zbtb40 Dennd1b Rgs10 Gapvd1 Alg13 Lpl Ube2j2 Mlx Mapk14 Nsmce4a Rpp30 Apcs Slco3a1 Dbil5 Cdca8
Stip1 Taf6l Ubfd1 Arfgap1 Map9 Ndufa12 Lrrc41 Gpr171 Zfp768 Mbd4 Glipr2 Pramel12 Clk1 Taco1 Rps23 Mylpf 3300002I08Rik Cd99l2 Timcc Mycl Hpf1 S100a13 Mpp1 Pigb Bcl2
Rpl6 Spata31d1e Pfdn5 Phax Oip5 Uhrf2 Rxylt1 Lrp8 Ddx17 Extl3 Nceh1 Spart Abca5 Slc68a2 Psmg2 S100a6 Ttyh3 Zfp691 Arhgap26 Htatip2 Tmem126a Rnf113a1 Sri B4galt3 Aldh18a1
Ado Ugdh Clec4a2 Zfp326 Cst3 Kdm1b Tusc1 Zfr2 AI854703 Xpa Nfatc3 Adam12 Atg101 Gbp10 Or8d23 Sucla2 Dcps Yaf2 Pcmtd1 Spsb2 Cit Trbv31 Smc2 Cdyl Tmf1
Bola3 Slc13a1 Trem2 Yjefn3 Rfk Cenpe Myo1f Mical2 Lmbr1l Grwd1 Ttc7 Gbe1 BC049762 Gigyf2 Zfp513 Copb2 Ttc41 Akt3 Faim Otulin Flad1 Rps20 Tsnaxip1 Dock2 Eif2ak4
Secisbp2 Samd4 Ik Surf4 Uck1 Rpn2 Hsp90aa1 Uap1l1 Bloc1s1 Hcrtr1 Sil1 Mrps2 Gpx4 Pag1 Usp18 Trim7 Meis3 Ppfibp1 Smarce1 Cybc1 Gfi1b Rnf187 Lrrc57 Ifit2 Clec4a1
Cpt1a Aen H2ax Shisa8 Ppp2r3c Tmed2 Mydgf Poli Chst12 Pik3cg C1qtnf1 Zfp397 Gapdh Ubl4a Csrp2 Abcd3 Glce Syt12 Rpl23a Katna1 Spg11 Pgm3 Mast4 Armh3 Saxo6
Wdr45b Top2b Trim2 Ei24 Tnfrsf21 Asxl1 Rpap2 Ppp1r13l Inpp4a Tpm2 Cbfb Morn2 Ago2 Thoc3 Ccnd2 Mark3 Prss41 Pip4p1 Zfp300 Pelp1 Gpx1 Plekha4 Pfkfb2 Gtf2b Usf2
Zfas1 Hmg20b Ggcx Neil3 Crat Pde4dip Rab4b Hivep3 Ercc6l Atp6v0a2 Nr1d1 Ramp1 Wdr62 Hmgxb4 Adgrl1 Slc25a28 Slc1a5 Smg5 Lrch1 Npc1 Smim3 Rgcc Epb41 Ostf1 Ppp1r15b
Taok2 2700049A03Rik Sfmbt1 Tpbg Rdh5 Actg1 Cox17 1810010H24Rik Rragc Rbm22 Eif3e Slc75a1 Ccdc117 Alpl Sntb2 Pdzk1 Trp53 Pnpla2 Rac3 Tulp4 Sptssa Ccdc71 Aimp1 Hars1 Fiz1
Polr3h Mtus2 Pmaip1 Ckap5 Fyttd1 Fam78a Tfb2m Mfap3l Wwox Nsun5 Mtnd4l Luc7l2 Csnk2a2 Amz2 Calm1 Tcf12 Lrrc25 Fdps Pgp Hacl1 Cnot10 Plk2 Coro2a Chd1 Hnrnpul2
Ilrun Pofut4 Srrd Ptpn3 Pip4p2 Zfp3 Lrfn4 Fbxw7 Kifc2 Nrtn Zfp871 Dlec1 Sirt2 Rpl26 Irak1 Tssk6 Lcor Srgap1 Mrpl43 Pdcd4 Prxl2a Socs7 Ctdspl2 Selplg Epb41l4b
Amdhd1 Poln Rasgrp4 Afdn Lurap1 Fmn1 Rac1 Gm826 Wdr7 Gps2 Zfp414 Aimp2 Mrps15 Psen1 Kif20b Arid1b Mrpl57 Vps45 Yipf6 Nsmce3 Cdkn2aip Adgre5 Rps5 Hspa2 Ppip5k2
Jmy Nabp1 Tmem65 Cdca3 Mrpl14 Ppm1l Stra6l Stap1 Nuf2 Far1 Ercc6 Cep78 Gcdh Usp38 Inpp5f Dynlt1 Dhps Wrn Pabpn1 Atg2b Plpp6 Gpt2 Cry2 Ifi211 Ighj3
Bach2 Cyp4f16 Celf3 Mtfr2 Ube2i Cops5 Bbof1 Rcc1l Rnf150 Cd101 Usp53 Lyz1 Zfp719 Cabin1 Ssbp3 Abraxas1 Ndufb9 Amdhd2 Cfap300 Dbn1 Map2k2 Vdac1 Kcnq3 Qars1 Lair1
Dhrs9 Bccip Ift54 Fbxo39 Lamp1 Mtmr6 Sesn1 Katnal1 Xrcc5 Cep131 Ppp1r8 Bmf H1f10 Urb1 Zfp444 Imp4 Gm28041 Dynlrb2 Cenps Mnd1 Rwdd2b Ogfrl1 Ccnd1 Cyth4 Zfp384
Trem3 Pym1 Sik3 Colgalt1 Camta1 Rdh10 Marf1 Luzp1 Pkmyt1 Spef1 Rad18 Gstcd Slc25a25 Cdk5rap2 Med10 Clba1 Tzmp1 Gabarapl2 Cert1 Rhof Gpr85 Fam219b Rfc5 Sod2 Slc2a9
Pde7a Apoh Cdkl2 Ezh1 Tbck Pdxk Mtmr2 Pcsk4 Slc49a4 Psmb10 Mrpl39 Gtf2h5 Prss42 Cisd1 Eid2 Sec23a Spcs1 Dtx4 Supt6 Pilra Pmpcb Inpp5b Tlr3 L3mbtl3 Gm973
Nhlrc1 Gap43 Ssmem1 Adam19 Slc27a1 Ctdsp2 Stk31 Chd3 Pank1 Zcchc4 Vipas39 Sbk1 Rpgrip1l Otud3 Bmal1 Dph7 Fcho2 Dus1l Zc3h12a Bend4 Hsf1 Mapkapk2 Smpdl3b Spata24 Swap70
Matcap1 Tspan33 Sugct Hoxa4 Bmp8a Atp6ap2 Gm20458 Gmfb Trim24 Tmem167 Glul Kidins220 Uchl5 Manf Upk1a Ikzf2 Wdpcp Map7 Wbp1 Sema4a Chd5 Padi3 Sdhb Efcab8 Praf2
Pitpna Top3b Ptp4a1 Afg3l1 Pmepa1 Smc1a Pwp1 Phkg2 Sugt1 Araf Ankle1 Ro60 Mycn Ginm1 Tex14 Zfp280c Cystm1 Tafa2 Ripk1 Gdf9 Tcof1 Gm28042 Vwa1 Rbks E4f1
Sar1b Dna2 Cped1 Icam1 Add3 Purb Mgst3 Rnd3 Akr1b1 Cabcoco1 Cdx1 Osbpl5 Prkce Laptm4a Tnni2 Meiob Gpr3 Washc3 Gnl3l Dnai7 Psmd9 Gmeb1 Klre1 Ndc80 Fbxl20
Picalm Gfer Pus7l Tmt1a Flot1 Nudt8 Dyrk1a Prkci Hsf2bp 8030441M13Rik Spp1 Trim69 Mogs Gm2a Scamp5 Fam228b Ankrd35 Ccnb1 Pus7 Mafk Tjp2 Sidt2 Chtf18 Ctdsp1 Lonrf3
Tut4 Ramac Csnk1g2 C2cd2l Gtpbp2 Xrcc3 Nt5c3b Ly96 Acr Mogat1 Golph3l Zmym2 Eps15l1 Pdik1l Irf2 Pip5k1c Rad51c Wsb1 Cpsf4 Afp Ankrd27 Msrb2 Card9 Arsa Fbxo33
Acad9 Lsm2 Nek9 Atxn1l Tst Dock10 Pcf11 Slc38a8 Cyp2w1 Adnp Tmsb10 Cyp27a1 Mib1 Hhipl2 Ubqln1 B230217C12Rik Bpnt1 Clcf1 Lyn Gm10160 Alg5 Cab39l Gatm Zfp865 Selenos
Abcb1a Gclc Nr1h2 Slc16a13 Slc38a10 Med6 Serac1 Tm2d1 Hmg20a Mdm2 Pole3 Ube2j1 Csf1 Actr6 Ptgfrn Zfp949 Mcam Dnajb12 Tmem175 Cox5b Mxd1 Gsto2 Atxn10 Gm11042 Nfic
Pepd Pias4 Nipa2 Psme1 Hagh S100a10 Trpm7 Meig1 Tmem108 Rbm47 Sf3b1 Slc46a3 Lrp6 Ubqln5 Incenp Arfgap3 Arl6ip5 Plxna3 Senp6 Sos2 Mdfic Tepsin Lsm7 Dgcr8 Zfp961
Pla2g15 Bhlhe41 Fnta Catsperg1 Lats2 Aar2 Itsn2 Hjurp Ninj1 Ucp2 Fam98c Dclk2 Adarb1 Tsen2 Ssr3 Fcgr3 Ifitm2 Coro1b N4bp1 Mmp17 H2bc18 Rbm27 Puf60 Slc7a7 Kcne3
Memo1 Surf6 Snrpb Acvr1 Etv1 Vac14 4930544D05Rik Grpel1 Tcirg1 Robo3 Cep44 Neurl4 Dxo Commd7 Zfp428 Cpsf1 Sp2 Prss43 Rsrp1 Ccdc9b Rpl12 Tbcel Inpp5d Rab5b C2cd3
Spata33 Snrpf Dera Nipal3 Ubn2 Gm21974 Thap4 Dffb Nedd4l Ifrd1 Cd68 Tmtc2 Isg15 Kcng3 Dzip1l Ndufa10 Als2cl Max Casp8 Ssb Troap Aamdc Ccne2 4833439L19Rik Atp2b4
Rrp15 Ripk3 Snrnp48 Rnft1 Nudt6 Tex26 Fdxacb1 Adgre1 Clu Prorsd1 Nop58 Tpst2 Kcnq5 Mllt10 Tmem126b Alg11 H3-3a Oat Smc1b Pex10 Ecel1 Dusp6 Ctla4 Sgk3 Spop
Nmrk1 Endov Rhov Fgf15 Ttc39b Marveld1 Ssh3 Rpn1 Actr1b Serpine1 Ly6g6d Mxi1 Zbed6 Cebpg Zscan25 Syap1 Ndufs1 Inka1 Myo1d Gpr132 Zfp593 Cd72 Zfp341 Slfn8 Ube2q2
Scel Hmgcl Arhgap4 Psma5 Tshz1 Susd6 Dstn Padi6 Vcp Rtl8b Dcakd Ap3m2 Stx2 Prpf38a Aqp7 Proc Dbr1 Pfas Gnb3 Txn2 Tagln2 Nup214 Kifap3 St7 Nhsl1
Ndufab1 Parl Emc8 Tmem256 Zkscan14 Polr3k Tgfbr3 Traip Prdm11 Sval1 Tex50 Zdhhc17 Taf11 Btbd19 Ubp1 Ttc19 Csgalnact2 Osm Ywhaq Zswim1 Prorp Cdhr1 Rab8b Atxn7l3 Gcnt1
Zcwpw1 Sipa1l3 Prpf40a Cd300c Dctd Phf1 LTO1 Tia1 Sf3a3 Ccdc174 Gabra5 Gpr68 Erc1 Ddx46 Asb13 Mtfr1l Drg2 Trim59 Gls2 Dym Washc5 Polr3d Mrpl17 Pars2 Tram2
Klc1 Ccdc30 Ddx56 Tbc1d10c Pdpr Tsc22d1 Paip2b Tomm34 Nmt1 Alkbh1 Dusp3 Polr2g Ncoa5 Leo1 Prr11 Cbln3 Rhoc Lactb Zfp623 Cpt2 Srsf7 Crocc Fcer1g Pim3 Lsm3
Alkbh3 Psmb2 Nsun2 Clec12a Col1a1 Nop56 Elp2 Zfp638 Blmh Pip4k2b Pdgfra Ywhab Nkiras1 St6galnac6 Izumo4 Lrriq4 Cc2d1b Tm2d3 Dph5 Galk1 Vsig10 Hivep1 Dusp18 Rnf44 Zmynd11
Rnf10 Atad3a Qtgal Mthfr Cycs Pglyrp2 Efhb Kctd3 Acin1 Zbtb34 Gnpat Fam241b Sbno1 Ing1 Elmo1 Cox5b-ps Smg6 Tmed8 Aldh6a1 Cstdc4 Acap1 Ccnj Pus3 Zcchc9 Zdhhc12
Ankrd13d Gtf2h2 Zfp687 Icosl Spred2 Il27 Usf3 Fbxo2 Cab39 Tsen54 Gpc2 Crlf3 Plod2 Cyth2 Otud4 Zc3h3 Rps28 Caskin2 Fkbp15 Ccnt2 Lrch4 Plppr3 Cd276 Slmap Gm10642
Tspyl1 Lcn2 Clec16a Bbs1 Prdm9 Itm2b Brca2 E2f3 Orc4 Map3k3 Slc35b1 Nploc4 Ifi204 Pbld2 Slc25a29 Fbxw2 Anapc10 Tcf3 Slc4a7 Cfap410 Fam168b Kdm7a Ap1s2 Nipsnap1 Bckdk
Pip5k1a Zfp617 Ddr1 Mlxip Irgq Npas2 Or6c3 Rsrc1 Rexo5 Zkscan8 Mtnd6 Gm20441 Dnai4 Scpppq1 Kif13a Lrrc47 Il9 Dock8 Zfp141 Kntc1 Il3ra Gale Plcd1 Anks3 Gm10392
4931422A03Rik Usp24 Myadm Mmp19 Rpl15 Zfyve27 Glrx Tshz2 Rps2 Ndnf Rsrc2 Manba Rnf8 Gripap1 Mettl2 Actn1 Zar1 Abl1 Cdc45 Mfge8 Cd33 Gm10840 Tsr1 Cfap97d1 Zfp143
Spred3 Boll Ankrd29 Pcnx3 Cfap46 Ism2 Mis18bp1 Afap1l2 Tmem100 Slc25a10 Iah1 Cdkal1 Rnf43 Ammecr1 Vps35 Sun2 Abca17 Snrpd3 2010109A12Rik Cgref1 Bcl6b Wdr70 Prkaa1 Virma Fen1
Eloa Ccng2 Snx4 Npm3 Arc Ptpa Piezo1 Susd3 Mrpl11 Zfp180 Uhmk1 Satb2 Ms4a4b Lgals3bp Cops6 Unc45a Cox7b Fndc1 Cdk14 Ndufa6 B3galt4 Wasl Eif3m Atxn7l3b Zfand2a
Dmxl1 Arpp19 Nom1 Fzr1 Gtse1 Nol10 Grk6 Elac2 Myc Ppp1r16b Ahsa1 Capn10 Twsg1 Cep170 Rplp2 Zfp715 Mcee Knstrn Mastl Ccl4 Npcd Rpl22l1 Gm49342 S1pr2 Dennd6b
Tmem25 Gm10190 Lsm8 Bcl2l14 Nek11 Ubap2l Polr2a Kctd10 Sdhaf3 Mark2 Ostc Zfp663 Gar1 P2ry12 Mgme1 H2ac25 Bcl2l15 Cks1b Masp2 Cdc6 Ptpn21 Haus7 Zhx2 Or10g1b Fnip2
Cd59b Dpy19l1 Zfp1 Tm2d2 Abcb1b Slc35b3 Mtnd1 Zswim7 Tubb4b Dusp16 Mzt2 Mcl1 Zc3h4 Cct6b Esco2 Trp53i13 Cyb561d2 Ube2r2 Slc16a10 Ifitm10 Lrrd1 Tmem101 Cmah Cylc2 Pknox2
Chmp4b Akip1 Rpl35 Irak2 Dhx35 Gpi1 Recql5 Vegfb Efcab7 Pter Stox1 Tank Snai3 Ndufa9 Mrps12 Utp14b Zeb1 Cntnap1 Poldip2 Fahd1 Mtnd3 Rapgef3 Zfp646 Bloc1s5 Espl1
Gm27029 Kif20a Tcam1 Fam89b St3gal3 Cd3d Gpc5 Rpl35a Nucks1 Vash2 Eml4 Tcaim Trip13 Ctbp1 Mt2 Cox14 Brf1 Slc24a3 Ubr1 Os9 Abt1 Rpl7l1 Kpna2 Camk2b Cst13
Nktr Fbxo8 Stau2 Ntn3 Rora Polr2j Nbn Rbbp6 Med8 Rere Cdkl5 Spmap2l Ank1 Tbc1d20 Tmem40 Trbc1 Ints1 Bhlhb9 Elp6 Adamts10 Derpc Gpat3 Epsti1 Tpd52 Pold4
Dhrs3 Acbd4 Scd1 Hnrnpm Pcsk6 Pigw Oasl1 Ep400 Rbm4 Mmadhc Rnd2 Lrrc49 Stt3b Ncaph2 Saxo2 Sfxn1 Aurkb C1qb Nudt18 Vsir Jade1 Cep126 Gm11168 Ptbp2 Slc5a6
Mapk8ip3 Snapc4 Vwa5a Ticam2 Fancl Eif5a2 Abhd6 Fanci Tmem129 Cpox Cdc42ep3 Npm1 Zfp512b Pank4 Gpat4 Hsd17b11 Trmt10c Ttll4 Ppp6c Egf Fpgs Nfkbiz Men1 Fam120b Cdk20
Smarca5 Retreg3 Trit1 Ppil4 Iqgap3 Dctn2 Alkbh2 Abca7 Nat10 Mtdh Snx6 Cd274 Glb1 Txk Def6 Cxcr6 Osbpl3 Gdap2 Sgo1 Zfp280b Krabd3 Nubp2 Cyp51 Zfp706 Syk
Ltv1 Dgat2 Smu1 Med9 Pgap2 Ercc4 Lnx2 Mindy2 E2f7 Hnrnpa3 Clcn7 Pkdcc Ccl3 Cops2 Crebzf Chmp2a Obi1 Atp8a1 Hibadh Acot9 Dolk Pdcd2 Phf19 Nsd2 Psma3
Clpp Ppp1ca Gbp2 Fnbp1l Chn1 Rsad2 Rpf1 Arrb1 Nsrp1 Mafa Reps1 Uqcr11 Ino80c Creld2 Lrrfip1 Sh3rf1 Gphn Plagl1 Zw10 Eprs1 Gm26938 Trim80 Cd200r1 Kazald1 Pigu
Cdc23 Pofut2 Sdf2l1 Chst14 Cdk2ap2 Cyren Trbv2 Prdm5 Abcf1 Mrrf Cyb561d1 Supv3l1 Sanbr Taf10 Cog8 Tk2 Cd302 Dmac1 Rbbp7 Rfxap Ergic1 Cox16 Tuba4a Prpsap2 Nab1
BC034090 Cinp Zcchc2 Rsad1 Zfp667 Cables2 Mysm1 Gnaq Cebpa Pum1 Zfp574 Dynlt2b Ppip5k1 Rbm7 Elf2 Gm5444 Csnk1d Adamtsl5 Pcnp Il10rb C1qc Ssc4d Parp3 Raver1 Dmkn
Macf1 Phc3 Zfp62 Ltn1 Uso1 Ptpn4 Hmgn1 Plekhb2 Phrf1 Qrich1 Triobp Shoc2 Cd36 Dcaf5 Atp8b3 Cd46 Mxd3 Snrnp35 Tmem121b Bod1l Sirpd Bclaf1 Rab13 Ceacam19 Tmem120a
Ccdc59 Zrsr2 Rapgef1 Pik3cd Ubqln4 Cers5 Cyb5r4 Myg1 Ica1 Ptpn23 D2hgdh Nudt14 Plpp1 Thoc1 Fam171a2 Lpcat1 Smad6 Gm28557 Or6d12 Nudt16 Osgepl1 Tmem156 Tbc1d13 Slc7a6 Ccn1
Nectin2 Por Btg1 Rpp38 Cnn3 Ftl1 H2-DMb2 Ptgr2 Naf1 Lck Ctse Srxn1 Ctnnbip1 Mecr Itm2c Pld4 Gnat2 Clptm1 Zp1 Topbp1 Spi1 Tor1aip1 Emd Peli2 Ttc33
Abcd4 Sptlc1 Odf2 Evi2a Nicol1 Hikeshi Pacs2 Nanos1 Hmmr Nrbp1 Psme3 Jak1 Vil1 Chmp1a Dtx2 Pds5b Gabbr1 Wdr1 Kbtbd7 Sec63 Ddx54 Wdr11 Pcmtd2 Mrps24 Fggy
Suv39h1 Glod4 Psmb7 Plekha2 Kantr Ap5b1 Lef1 Slc66a3 Ogdh Gnptg Utp18 Dtwd2 Dnmt3a Rbmx2 Zfp703 Agbl5 Twf1 Slc25a3 Casp2 Uxs1 Ift80 Milr1 Hfe Atp23 Gpr55
Irf4 Atp5mg Zfp748 Plekha1 Foxs1 Tgfb1 Clec2h Tnip1 Sord Magoh Cmss1 Parp10 Cpa2 Siglece Abhd4 Dtx3l Hnrnpc Aqp9 Irak4 Ppil2 Bach1 Parvg Isoc2a Abcc1 Trmu
Sir2l1 Lyar Hsf2 C1qtnf12 Tpk1 Pals2 Ddx52 Mmgt1 Mrpl55 Lrrc27 Slc25a39 Lin7c Rpgrip1 Gpr108 Nufip2 Pign Mrpl4 Zfp58 Pih1d2 Erfe Iba57 Fads1 Nbdy Sharpin Nup107
Slc15a4 Rpl38 Actr1a Tctn3 Cap1 Elp3 Rnf216 Lrguk Pfdn4 Rab28 Panx1 Fbxo3 Zfp81 Rpl10a Clcn6 Smyd3 Srpra Rtf2 Slc35b4 Anp32b Coasy Satb1 Paics Ncaph Phtf1
Hif1a Hipk3 Rassf4 Sdhd Nudcd1 Kdm8 Rab40c Pknox1 Sdr42e1 Inpp5e Itgav Mmut Alg8 Zfp251 Pdk2 Sap25 Mrpl49 Ddx27 Armc9 Zkscan1 Hmx3 Cimap1d Ubl5 Rcbtb1 Eef1a1
Rft1 Gopc Tbxas1 Gna11 Gm10941 Tmco5b Ywhah Ahsa2 Mpi Slc38a9 Ecm1 Mettl13 Wsb2 Ier3ip1 Lst1 Slc4a1ap Rps6kc1 Prelid3b Zup1 Nherf1 St6galnac2 Xpo1 Ring1 Zfp101 Smad7
Phldb1 Zfp217 Tbpl1 Rab3gap1 Ggnbp1 Atp6v1a Nckap1 Mapt Ilk Wdtc1 Rexo1 Pex12 Rap1b Crebrf Unc119 Psmb5 Usp22 Katnbl1 Rasal3 Xxylt1 Lyl1 Mgat1 Eif3i Pip5k1b Cct4
Atp10a Foxk1 Tacc3 Pard6b Polr1d Gramd1a Wdfy1 Irf1 Nucb2 Bax Mtnd5 Prf1 Gata3un Shisa5 Med15 Kctd12 Slf2 Ptpn6 Foxo4 Scrn3 Mcrip2 Ccnk Bambi Cc2d1a Sirt3
Moap1 G3bp1 Il31 Gsto1 Rps15a Hdlbp Jun Vegfa Ehbp1l1 Fyn Zfp236 Pcdh7 Tmem170b Zbtb17 Nop10 Fasn Zfp60 Dusp13 Tmpo Fnip1 Txndc12 Fabp3 Wipf2 Tube1 Btla
Zbtb12 Eaf2 Megf11 Sema3b Rabl6 Llph Apaf1 Tbc1d15 Enkur Bbip1 Ptov1 Reep2 Rnf24 Patz1 Rnf19b Stam2 Trim11 Rab7b Ivns1abp Sertad3 Tpra1 Anxa7 Sos1 Tfrc Msantd3
Ascl4 Sarnp Cipc Pold1 Mipep Cntrl Pgm2l1 Sulf1 Acvr2a Btrc Ung Gins2 Prnp Mllt3 Lman1 Rhob Was Tmem116 Stard7 Appl2 Inpp1 Kcnh3 Hps3 4930595D18Rik Sem1
Scand1 4933427D14Rik Ddx11 Stag3 Ddx31 Prmt7 Dnmt3l Rab11fip2 Smim35 Scrib Mims2 Oacyl Utp6 Rhoq Wdr12 Hdac9 Sh3bp4 Eny2 Serf1 Rnpep Rnpepl1 Coa8 Gart Cul4b Rnf139
Skil Ugt1a6a Igbp1 Zbtb41 Lamc2 Serinc3 Kcnj4 Pms2 Hnrnpu Pwwp2b Pde4d Cox15 Nectin1 Ppp4r3b Slc39a11 Gna13 Mtrex Gatad1 Mustn1 Il27ra Fyco1 Lin37 Slc22a15 Fzd9 A930033H14Rik
Sgta Psd4 Eloc Pttg1ip Inava Ccdc61 Dnajc9 Slc3a2 Macroh2a1 Pxn Ttpal Zfand1 Cd2ap Phf21a Pla2g10 Sgpl1 Snx15 Slc25a1 Cnbp Zfp512 Cpd Ap1g1 Zfp710 Tmed3 Mob4
Sez6l2 Top1mt Ech1 Ahcy Washc1 Rgp1 Ripk2 Rpl24 Nutm1 Nop14 Fam234a Zc3h12d Yme1l1 Rpp25l Cotl1 E2f1 Arhgap18 Csrnp1 Igsf8 Rpusd2 Naa15 Phgdh Cyb5rl Ulbp1 Trub1
Slc31a2 Fkbp11 Chka Ppp1r9b Tm9sf4 Tff1 Spry1 Chd7 Ankhd1 Neil1 Sp1 Gtpbp3 Pdss2 Limk1 Zfp369 Cfap251 Steap3 Slc25a46 Rad51 Prps1 Cd59a Zfp128 Mfap1a Dpm3 Nvl
Ifi44 Trim35 Impa1 Necab2 Tnfrsf23 Prdx2 Synj1 Eef1d Yipf7 Acap3 Pigh Cr1l Ap2m1 Aplp2 Sdk2 Ndufa11 Prm2 Sap30bp Snx8 Ublcp1 Cfap61 Mief1 Scnm1 Acad8 Ddx51
Xtbd1 Ezh2 Rnf130 Lima1 Ccnh Atp2a2 Best1 Adck2 Pdf Trub2 Trpm2 Fcf1 Foxk2 Lamtor1 Zrsr2-ps1 Hmox1 Prdm10 Appbp2 Ddx3x Vdac2 Mief2 Dpf2 Retreg2 Ss18l2 Zfp235
Trappc6b Man2b2 Hcn3 Slc35e3 Ccdc38 Cplane2 Tomm6 Tmem168 Micall2 Pepf Per2 Tm9sf2 Soat2 Tbc1d17 Spns1 Tbc1d1 Clec4e Tor1b Sec14l1 Yipf2 Recql4 Prr14l Abtb2 Lamtor3 Glmn
Hecw2 Mrpl15 Ccm2 Mrps27 Zfp318 Rtn4rl2 Iqcf3 Napa Ctsb Plin3 Hmgcs1 4933430I17Rik Gm26965 Mamstr Mfsd8 Gm43552 Ccdc28b Paf1 Arih1 Znrf3 Smg7 Anxa6 Tada2a Rin3 Eps15
Ly6a Zfp526 Dpm2 Rgs19 Trmt1l Ppp1r15a Tpmt Mlh3 Sbk2 Fut10 Trappc10 Brk1 Dram1 Zfp41 Trbv21 Cep85 Cd300e Rpl7 Ifi214 Iqgap1 Spcs2 N4bp3 Thg1l Cd55 Med22
Eif4e2 Rmp64 Pde6d Thoc2l Eif2s3y Mettl1 Tmem185b Cklf Klrc1 Ccl27a Fam3c Zc3h6 Tdp2 Ccdc137 Ryk Marchf10 Arpc3 Herc4 Catsper2 Hyal3 Gm3625 Kat14 Slc35d2 9130230L23Rik Rtl5
Dpy19l3 Dgcr6 Aktip Gpr183 Rnf185 Gpnmb Mlkl Stt3a Sptbn4 Myo9a Cds2 Fbxo10 Cuta Vps37a Ifngr2 Pex11b Fam199x Ms4a5 Pak2 Kank3 Zfp821 Lmln Vwa7 Kti12 Mrps17
Mast2 Prpf38b Eva1c Papola Trpv3 Ccs Kank2 Notch4 Susd4 Dusp19 Celf5 Cav1 Nmd3 Enpp4 Magohb Trnt1 Tmem140 Rundc1 Knl1 Pop7 Mdn1 Nrbf2 Rassf2 Ptpn22 Usp8
Mtss1 Fes Safb Scarb1 Senp3 Pigg Sertad2 Nudc Zfp458 Ect2 Sars1 Arhgap31 Fcrlb Tmem270 Ddx41 Syf2 Rbmxl1 Aph1c Tradd Ube2n Defb42 B4galnt1 Spryd3 Mbd6 Ccna2
Pkn1 Stag1 Aga Mims1 Aif1l Ythdc1 Ttf1 Tbrg4 Ccdc51 Bpgm Nebl Cacnb3 Prickle3 Csf2rb2 Strip2 Zfp827 Klhl36 Fbxo34 Mrps11 Six1 Grk2 Cdr1 Wdr54 Ythdf2 Eif4a2
Aunip Dync1i2 Spata6l Pdcl Pin4 Nr4a2 Mafg Klhdc4 Klhdc2 Sh3bp5l Arhgef7 Copb1 Kcnh1 Mindy1 Gm5447 Klf9 Gm9978 Aak1 Tbc1d2 Cep350 Kctd6 Cebpd Isca2 Arf6 Pomk
Stim2 Agpat2 Itpripl2 Myef2 Rfx3 Layn Septin7 Ascc2 Gm27021 Atrip Sash3 Alg6 Srp14 Iqck Cdc25c Gm26620 Isoc2b Snhg16 Grk4 Psmd2 Kptn Uqcrq Dipk1a Srd5a3 Idh2
Galm Trappc2 Anxa3 Stx5a Lrrc75a Marchf3 Fkbp4 Fahd2a Zdhhc13 Nme5 Ifi47 Sec24d Zfp950 Foxj3 Ehmt2 Cic Ids Mdh1b Rasgrp2 Cep70 Cdk5 Terb1 Smad1 Tnks Card6
Slc39a7 Ahdc1 Kiz 1700056E22Rik Hoga1 Lrrc73 S100a1 Mgat4f Gypa Lrrc28 Agpat1 Il1b Mga Cep164 Smim7 Gprasp1 Tubb2a Bak1 Klhl33 Nxt2 Paxx Ywhaz Sema6b Tipin Nsmaf
Dda1 Cbx5 Msl2 Aatk Zfand4 B3galt6 Mthfd1l Rbpms2 Gsr Tlk2 Tbcb Cdk10 Akt2 Naxe Nudt4 Madcam1 Psmd12 Pfkfb4 Styk1 Dcaf17 Mrto4 Ppp1cb Cd164 Smyd2 Ptger1
Gtpbp1 Scrn2 Zfp563 Asb1 Cdan1 Cox4i1 Riok3 Cers2 Grina Rpl19 Btf3 Fxr1 Prkar2a Tmem151a Tspo Gca Lilrb4a Sqstm1 Dnase1l1 Yipf5 Tlr13 St8sia4 Mpzl3 Hsd17b7 Mios
Cish Meak7 Trip12 Rab30 Msl1 Pnkd Hps4 Cdkn1a Ggt7 Mre11a Snip1 Ireb2 Dmwd Gm21981 Slc12a7 Cblc Tars2 Gnl2 Rrad Fmr1 Guf1 Ate1 Errfi1 Ttll13 Cct3
Rab3gap2 Arid3a Laptm5 Hus1 Psmg3 Tpgs1 Prkab2 Kansl1l Zmat5 Ttc28 Rgs18 Arfrp1 Homer3 Nemp1 Trip11 Sde2 Neu3 Pheta2 Mex3b Psmd3 Fuom Mfsd6l Stk16 Aasdhppt Cbx8
